microRNA set: mesenchymal stem cell differentiation (GO:0072497)
Species: Rattus norvegicus
Database: miEAA, GO Annotations indirect mature

microRNAs (1):
- rno-miR-200a-3p
